Compound: RO4930481-000
Species: Homo sapiens
Database: Probes & Drugs

Targets (9):
- CAMK1G (calcium/calmodulin dependent protein kinase IG): inhibitor; biochemical pActivity 5.9
- CCND1 (cyclin D1): biochemical pActivity 7.77
- CDK1 (cyclin dependent kinase 1): biochemical pActivity 7.42
- CDK16 (cyclin dependent kinase 16): inhibitor; biochemical pActivity 5.87
- CDK17 (cyclin dependent kinase 17): inhibitor; biochemical pActivity 5.83
- CDK2 (cyclin dependent kinase 2): inhibitor; biochemical pActivity 6.0
- CDK4 (cyclin dependent kinase 4): biochemical pActivity 7.77
- CDK6 (cyclin dependent kinase 6): inhibitor; biochemical pActivity 5.76
- NNT (nicotinamide nucleotide transhydrogenase): inhibitor; biochemical pActivity 5.95
